Gene list: Amyloidosis primary cutaneous
Species: Homo sapiens
Database: Enrichr library Rare Diseases AutoRIF ARCHS4 Predictions
Set type: genes associated with a disease
Resource: https://amp.pharm.mssm.edu/geneshot/

Genes (200):
ADAM8, ADCY7, ADGRE5, AKNA, ALOX5, ANAPC2, ANXA11, AP5B1, APH1A, ARAP1, ARHGAP27, ARHGAP30, ARHGAP4, ARHGAP45, ARHGEF1, ARHGEF18, ARPC1B, ARRB2, BCL3, CCR1, CD53, CDC42SE1, CEBPB, CERS3, CLCN7,
CMTR1, CORO1A, CRTC2, CRYBG1, CSK, CTDSP1, CTSH, CTSZ, CYBA, CYTH1, CYTH4, DENND1C, DENND4B, DNM2, DOCK2, DSC3, EFHD2, EHBP1L1, ELF4, ELL, EML3, FAM53B, FBRS, FLII, FMNL1,
FOSL2, FURIN, GAK, GJB2, GJB5, GMIP, GNAI2, GPSM3, GRK2, GRK6, GRN, HCK, HCLS1, HLA-A, HLA-B, HLA-C, HLA-E, IFFO2, IL10RA, IL4R, ISY1-RAB43, ITGAX, KHNYN, KIAA0040, KLF13,
KRT6A, KRT6B, LAMP1, LAPTM5, LCP1, LGALS9, LILRB3, LIMK2, LITAF, LRCH4, LRP10, LSP1, MAN2B1, MAPKAPK2, MBD2, MGAT1, MINK1, MOGS, MSN, MVP, MYH9, MYO1G, MYO9B, N4BP1, NADK,
NBEAL2, NCF1, NCF1C, NCF2, NCKAP1L, NFKB2, NLRC5, NOD2, NOP9, NUCB1, OGFR, OSCAR, PARP10, PARP12, PERP, PHRF1, PIK3CD, PIK3R5, PLCB2, PLEKHO2, PNPLA6, PPM1M, PPP1R18, PPP6R1, PRKCD,
PSAP, PSD4, PTPN6, RAB35, RAB5C, RAC2, RAPGEF1, RASAL3, RASSF5, RELB, RHOG, RIN3, RPS6KA1, RPS6KA4, RXRA, SASH3, SBNO2, SDC1, SECTM1, SELPLG, SEPTIN9, SH3BP1, SHKBP1, SIGLEC9, SIPA1,
SIRPA, SLC15A3, SMAP2, SPI1, SQOR, STAT6, STK40, STXBP2, SUN2, TAGLN2, TAP1, TBC1D2B, TCIRG1, TEP1, TFEB, TGFB1, THEMIS2, TICAM1, TLN1, TMBIM1, TMC6, TMEM127, TMEM259, TNFRSF14, TNFRSF1A,
TNFRSF1B, TNIP1, TOM1, TRAPPC10, TRAPPC14, TRIM25, TRIM29, TTC7A, TYK2, TYMP, UNC13D, UNC93B1, UPF1, VASP, VSIR, WAS, WDR1, WDR81, WIPF1, XAB2, XPO6, XXBAC-BPG246D15.9, ZC3H12A, ZDHHC18, ZDHHC5
